# Translation

Organism: Homo sapiens
Source: Harmonizome dataset Reactome Pathways 2014
Set type: pathway

The cellular metabolic process in which a protein is formed, using the sequence of a mature mRNA molecule to specify the sequence of amino acids in a polypeptide chain. Translation is mediated by the ribosome, and begins with the formation of a ternary complex between aminoacylated initiator methionine tRNA, GTP, and initiation factor 2, which subsequently associates with the small subunit of the ribosome and an mRNA. Translation ends with the release of a polypeptide chain from the ribosome. (Gene Ontology, GO_0006412)

Genes (146):
DDOST, EEF1A1, EEF1A1P5, EEF1A2, EEF1B2, EEF1D, EEF1G, EEF2, EIF1AX, EIF2B1, EIF2B2, EIF2B3, EIF2B4, EIF2B5, EIF2S1, EIF2S2, EIF2S3, EIF3A, EIF3B, EIF3C, EIF3D, EIF3E, EIF3F, EIF3G, EIF3H,
EIF3I, EIF3J, EIF3K, EIF4A1, EIF4A2, EIF4B, EIF4E, EIF4EBP1, EIF4G1, EIF4H, EIF5, EIF5B, ETF1, FAU, GSPT2, PABPC1, RPL10, RPL10A, RPL11, RPL12, RPL13, RPL13A, RPL14, RPL15, RPL17,
RPL18, RPL18A, RPL19, RPL21, RPL22, RPL23, RPL23A, RPL24, RPL26, RPL26L1, RPL27, RPL27A, RPL28, RPL29, RPL3, RPL30, RPL31, RPL32, RPL34, RPL35, RPL35A, RPL36, RPL36A, RPL37, RPL37A,
RPL38, RPL39, RPL3L, RPL4, RPL41, RPL5, RPL6, RPL7, RPL7A, RPL8, RPL9, RPLP0, RPLP1, RPLP2, RPN1, RPN2, RPS10, RPS11, RPS12, RPS13, RPS14, RPS15, RPS15A, RPS16, RPS17,
RPS18, RPS19, RPS2, RPS20, RPS21, RPS23, RPS24, RPS25, RPS26, RPS27, RPS27A, RPS28, RPS29, RPS3, RPS3A, RPS4X, RPS4Y1, RPS5, RPS6, RPS7, RPS8, RPS9, RPSA, SEC11A, SEC11C,
SEC61A1, SEC61A2, SEC61B, SEC61G, SPCS1, SPCS2, SPCS3, SRP14, SRP19, SRP54, SRP68, SRP72, SRP9, SRPRA, SRPRB, SSR1, SSR2, SSR3, SSR4, TRAM1, UBA52

Link: http://www.reactome.org/PathwayBrowser/#/R-HSA-72766
